Organism: Homo sapiens
Source: miEAA, GO Annotations indirect mature

microRNAs (457):
hsa-miR-548aq-3p, hsa-miR-8485, hsa-miR-4725-3p, hsa-miR-3120-5p, hsa-miR-516b-3p, hsa-miR-484, hsa-miR-429, hsa-miR-124-3p, hsa-miR-8068, hsa-miR-762, hsa-miR-6726-5p, hsa-miR-6795-5p, hsa-miR-373-5p, hsa-miR-1295b-5p, hsa-miR-19a-3p, hsa-miR-561-3p, hsa-miR-7151-5p, hsa-miR-4524a-5p, hsa-miR-5196-5p, hsa-miR-26b-5p, hsa-miR-548h-3p, hsa-miR-205-5p, hsa-miR-875-3p, hsa-miR-4649-3p, hsa-miR-888-3p,
hsa-miR-519a-3p, hsa-miR-3622b-5p, hsa-miR-4514, hsa-miR-615-3p, hsa-miR-215-5p, hsa-miR-6833-5p, hsa-miR-30c-2-3p, hsa-miR-4735-3p, hsa-miR-6756-5p, hsa-miR-612, hsa-miR-320a-3p, hsa-miR-25-5p, hsa-miR-6852-5p, hsa-miR-329-3p, hsa-miR-6791-3p, hsa-miR-4789-3p, hsa-miR-6510-3p, hsa-miR-6836-5p, hsa-miR-224-3p, hsa-miR-6825-5p, hsa-miR-7856-5p, hsa-miR-7153-5p, hsa-miR-7110-3p, hsa-miR-500a-5p, hsa-miR-17-3p,
hsa-miR-3689c, hsa-miR-25-3p, hsa-miR-1912-3p, hsa-miR-629-5p, hsa-miR-302d-3p, hsa-miR-4731-5p, hsa-miR-519c-3p, hsa-miR-186-5p, hsa-miR-6864-3p, hsa-miR-373-3p, hsa-miR-6884-5p, hsa-miR-6785-5p, hsa-miR-6805-5p, hsa-miR-6132, hsa-miR-6074, hsa-miR-4738-3p, hsa-miR-374a-5p, hsa-miR-30b-3p, hsa-miR-5690, hsa-miR-6780a-5p, hsa-miR-3165, hsa-miR-363-3p, hsa-miR-760, hsa-miR-483-3p, hsa-miR-4287,
hsa-miR-6817-5p, hsa-miR-516a-3p, hsa-miR-939-3p, hsa-miR-6766-5p, hsa-miR-6758-3p, hsa-miR-7154-5p, hsa-miR-181a-3p, hsa-miR-6798-5p, hsa-miR-328-5p, hsa-miR-4483, hsa-miR-129-5p, hsa-miR-543, hsa-miR-4436b-3p, hsa-miR-432-5p, hsa-miR-652-3p, hsa-miR-6719-3p, hsa-miR-4644, hsa-miR-1468-3p, hsa-miR-519b-3p, hsa-miR-548aj-5p, hsa-miR-6843-3p, hsa-miR-6763-5p, hsa-miR-223-5p, hsa-miR-4694-3p, hsa-miR-92a-1-5p,
hsa-miR-7113-3p, hsa-miR-6829-3p, hsa-miR-6085, hsa-miR-5582-3p, hsa-miR-6778-3p, hsa-miR-93-3p, hsa-miR-148a-3p, hsa-miR-1285-3p, hsa-miR-6888-3p, hsa-miR-6830-5p, hsa-miR-6813-5p, hsa-miR-149-3p, hsa-miR-6732-5p, hsa-miR-4505, hsa-miR-4747-5p, hsa-miR-20a-5p, hsa-miR-550b-3p, hsa-miR-6512-3p, hsa-miR-6873-3p, hsa-miR-1273h-5p, hsa-miR-24-3p, hsa-miR-4446-5p, hsa-miR-6867-3p, hsa-miR-1183, hsa-miR-4642,
hsa-miR-148b-3p, hsa-miR-548g-5p, hsa-miR-505-5p, hsa-miR-130b-3p, hsa-miR-377-3p, hsa-miR-363-5p, hsa-miR-296-5p, hsa-miR-920, hsa-miR-181b-5p, hsa-miR-877-3p, hsa-miR-9-3p, hsa-miR-3688-5p, hsa-miR-367-3p, hsa-miR-3122, hsa-miR-569, hsa-miR-6747-3p, hsa-miR-3689b-3p, hsa-miR-5001-5p, hsa-miR-302c-3p, hsa-miR-1324, hsa-miR-548ar-3p, hsa-miR-200b-3p, hsa-miR-377-5p, hsa-miR-6506-5p, hsa-miR-204-5p,
hsa-miR-4728-5p, hsa-miR-372-3p, hsa-miR-23a-3p, hsa-miR-4482-3p, hsa-miR-548x-5p, hsa-miR-520h, hsa-miR-6736-5p, hsa-miR-3116, hsa-miR-4524a-3p, hsa-miR-4668-5p, hsa-miR-5692c, hsa-miR-4478, hsa-miR-6848-5p, hsa-miR-939-5p, hsa-miR-520c-3p, hsa-miR-23c, hsa-miR-19b-3p, hsa-miR-130a-5p, hsa-miR-6511b-5p, hsa-miR-548z, hsa-miR-4769-3p, hsa-miR-6796-3p, hsa-miR-3163, hsa-miR-6808-5p, hsa-miR-380-5p,
hsa-miR-7162-3p, hsa-miR-4469, hsa-miR-526b-3p, hsa-miR-548az-3p, hsa-miR-766-3p, hsa-miR-6822-3p, hsa-miR-5189-5p, hsa-miR-125a-5p, hsa-miR-548e-3p, hsa-miR-200a-3p, hsa-miR-21-5p, hsa-miR-595, hsa-miR-1179, hsa-miR-106b-5p, hsa-miR-548ac, hsa-miR-548ae-3p, hsa-miR-301a-3p, hsa-miR-141-3p, hsa-miR-6720-5p, hsa-miR-4295, hsa-miR-1909-3p, hsa-miR-616-5p, hsa-miR-5186, hsa-miR-6779-5p, hsa-miR-6513-5p,
hsa-miR-548ah-3p, hsa-miR-4722-3p, hsa-miR-4701-3p, hsa-miR-1343-5p, hsa-miR-548f-5p, hsa-miR-4522, hsa-miR-6877-3p, hsa-miR-589-5p, hsa-miR-940, hsa-miR-6845-3p, hsa-miR-5008-5p, hsa-miR-4768-3p, hsa-miR-449b-3p, hsa-miR-18a-5p, hsa-miR-7515, hsa-miR-548j-3p, hsa-miR-190a-5p, hsa-miR-660-3p, hsa-miR-522-3p, hsa-miR-6814-5p, hsa-miR-5787, hsa-miR-485-5p, hsa-miR-130a-3p, hsa-miR-7-5p, hsa-miR-342-3p,
hsa-miR-10a-5p, hsa-miR-181a-5p, hsa-miR-6799-5p, hsa-miR-8089, hsa-miR-196a-5p, hsa-miR-6746-5p, hsa-miR-887-5p, hsa-miR-4300, hsa-miR-488-5p, hsa-miR-5589-5p, hsa-miR-23b-3p, hsa-miR-563, hsa-miR-2861, hsa-miR-6857-5p, hsa-miR-362-3p, hsa-miR-6745, hsa-miR-3201, hsa-miR-7850-5p, hsa-miR-603, hsa-miR-146b-5p, hsa-miR-185-5p, hsa-miR-5692a, hsa-miR-520d-3p, hsa-miR-6735-5p, hsa-miR-6787-3p,
hsa-miR-548aj-3p, hsa-miR-450a-2-3p, hsa-miR-4722-5p, hsa-miR-211-5p, hsa-miR-3943, hsa-miR-548x-3p, hsa-miR-548a-3p, hsa-miR-5591-5p, hsa-miR-193b-3p, hsa-miR-369-3p, hsa-miR-548am-3p, hsa-miR-4279, hsa-miR-301b-3p, hsa-miR-454-3p, hsa-miR-490-3p, hsa-miR-4325, hsa-miR-382-5p, hsa-miR-6769a-5p, hsa-miR-4477b, hsa-miR-2053, hsa-miR-383-3p, hsa-miR-3190-3p, hsa-miR-548d-3p, hsa-miR-7974, hsa-miR-6823-5p,
hsa-miR-296-3p, hsa-miR-580-3p, hsa-miR-6792-3p, hsa-miR-548b-3p, hsa-miR-6887-5p, hsa-miR-186-3p, hsa-miR-6780b-5p, hsa-miR-92b-3p, hsa-miR-7151-3p, hsa-miR-4791, hsa-miR-4306, hsa-miR-1261, hsa-miR-7162-5p, hsa-miR-455-3p, hsa-miR-7158-5p, hsa-miR-4635, hsa-miR-6727-3p, hsa-miR-4742-5p, hsa-miR-192-5p, hsa-miR-376a-3p, hsa-miR-519d-3p, hsa-miR-6811-5p, hsa-miR-371b-5p, hsa-miR-32-5p, hsa-miR-5004-3p,
hsa-miR-4503, hsa-miR-4685-3p, hsa-miR-335-5p, hsa-miR-3666, hsa-miR-6809-5p, hsa-miR-6769b-5p, hsa-miR-670-3p, hsa-miR-302e, hsa-miR-4438, hsa-miR-6134, hsa-miR-3202, hsa-miR-664b-3p, hsa-miR-520e-3p, hsa-miR-181d-5p, hsa-miR-146a-5p, hsa-miR-520b-3p, hsa-miR-6776-5p, hsa-miR-6771-5p, hsa-miR-203a-3p, hsa-miR-6860, hsa-miR-3929, hsa-miR-1293, hsa-miR-4253, hsa-miR-6792-5p, hsa-miR-8057,
hsa-miR-6774-5p, hsa-miR-4282, hsa-miR-548bb-3p, hsa-miR-7977, hsa-miR-374b-5p, hsa-miR-4284, hsa-miR-433-3p, hsa-miR-376b-3p, hsa-miR-7160-5p, hsa-miR-3160-3p, hsa-miR-1247-3p, hsa-miR-891a-3p, hsa-miR-4524b-5p, hsa-miR-3945, hsa-miR-181c-5p, hsa-miR-6768-3p, hsa-miR-619-5p, hsa-miR-375-3p, hsa-miR-3913-5p, hsa-miR-2110, hsa-miR-4533, hsa-miR-30c-1-3p, hsa-miR-6836-3p, hsa-miR-6839-3p, hsa-miR-5003-3p,
hsa-miR-185-3p, hsa-miR-17-5p, hsa-miR-16-2-3p, hsa-miR-4498, hsa-miR-7159-3p, hsa-miR-4691-5p, hsa-miR-6748-5p, hsa-miR-3150a-3p, hsa-miR-7106-5p, hsa-miR-183-5p, hsa-miR-1-3p, hsa-miR-4489, hsa-miR-6504-3p, hsa-miR-5683, hsa-miR-3613-3p, hsa-miR-4692, hsa-miR-6722-3p, hsa-miR-3977, hsa-miR-6848-3p, hsa-miR-302f, hsa-miR-4271, hsa-miR-6846-5p, hsa-miR-520g-3p, hsa-miR-6832-3p, hsa-miR-6883-5p,
hsa-miR-1262, hsa-miR-5001-3p, hsa-miR-5093, hsa-miR-4267, hsa-miR-3194-3p, hsa-miR-488-3p, hsa-miR-99a-5p, hsa-miR-4761-3p, hsa-miR-323a-5p, hsa-miR-579-3p, hsa-miR-661, hsa-miR-15b-5p, hsa-miR-450a-1-3p, hsa-miR-8081, hsa-miR-639, hsa-miR-200c-3p, hsa-miR-93-5p, hsa-miR-1287-3p, hsa-miR-6817-3p, hsa-miR-3664-5p, hsa-miR-106a-5p, hsa-miR-6893-5p, hsa-miR-665, hsa-miR-542-3p, hsa-miR-1827,
hsa-miR-7843-5p, hsa-miR-195-3p, hsa-miR-3157-5p, hsa-miR-512-3p, hsa-miR-6810-5p, hsa-miR-6862-5p, hsa-miR-4745-3p, hsa-miR-6819-3p, hsa-miR-4662a-3p, hsa-miR-4747-3p, hsa-miR-599, hsa-miR-520a-3p, hsa-miR-1343-3p, hsa-miR-4492, hsa-miR-4477a, hsa-miR-155-5p, hsa-miR-3714, hsa-miR-5692b, hsa-miR-302b-3p, hsa-miR-4269, hsa-miR-92a-3p, hsa-miR-3180-5p, hsa-miR-500a-3p, hsa-miR-6783-3p, hsa-miR-218-5p,
hsa-miR-6740-3p, hsa-miR-3672, hsa-miR-302a-3p, hsa-miR-18b-5p, hsa-miR-150-5p, hsa-miR-7114-5p, hsa-miR-33a-5p, hsa-miR-5197-3p, hsa-miR-219b-3p, hsa-miR-4289, hsa-miR-873-3p, hsa-miR-548f-3p, hsa-miR-4639-5p, hsa-miR-7854-3p, hsa-miR-5089-5p, hsa-miR-3689a-3p, hsa-miR-605-3p, hsa-miR-1976, hsa-miR-20b-5p, hsa-miR-6788-5p, hsa-miR-4632-5p, hsa-miR-578, hsa-miR-4446-3p, hsa-miR-6879-5p, hsa-miR-6742-3p,
hsa-miR-3187-5p, hsa-miR-4740-3p, hsa-miR-548aw, hsa-miR-374b-3p, hsa-miR-3941, hsa-miR-1538, hsa-miR-6715b-5p

microRNA set: establishment or maintenance of epithelial cell apical/basal polarity (GO:0045197)
